# myoblast development

Organism: Drosophila melanogaster
Source: Gene Ontology annotations
Aspect: biological process
Evidence codes: IEP expression pattern; IMP mutant phenotype

The process whose specific outcome is the progression of the myoblast over time, from its formation to the mature structure. A myoblast is a mononucleate cell type that, by fusion with other myoblasts, gives rise to the myotubes that eventually develop into skeletal muscle fibers.

Genes annotated directly (2):
- N (Notch): involved in, IEP PMID:16643882
- wap (wings apart): involved in, IMP PMID:24026097

Identifier: GO:0048627
Parent terms: is a cell development; part of myoblast differentiation
